Organism: Homo sapiens
Source: Enrichr library DSigDB
Set type: genes related to a drug: targets, kinase assay hits, perturbation signatures and literature links
Resource: http://tanlab.ucdenver.edu/DSigDB/DSigDBv1.0/

Genes (45):
- PPARG (peroxisome proliferator activated receptor gamma)
- ABCB1 (ATP binding cassette subfamily B member 1)
- GCLC (glutamate-cysteine ligase catalytic subunit)
- GSTZ1 (glutathione S-transferase zeta 1)
- PLIN1 (perilipin 1)
- FZD5 (frizzled class receptor 5)
- POLH (DNA polymerase eta)
- ABCC1 (ATP binding cassette subfamily C member 1 (ABCC1 blood group))
- TDP1 (tyrosyl-DNA phosphodiesterase 1)
- NFE2L2 (NFE2 like bZIP transcription factor 2)
- MAP2K1 (mitogen-activated protein kinase kinase 1)
- NR3C1 (nuclear receptor subfamily 3 group C member 1)
- CYP1A1 (cytochrome P450 family 1 subfamily A member 1)
- HSPB1 (heat shock protein family B (small) member 1)
- PAX8 (paired box 8)
- MAPK3 (mitogen-activated protein kinase 3)
- EHMT2 (euchromatic histone lysine methyltransferase 2)
- GSTA3 (glutathione S-transferase alpha 3)
- GSTA1 (glutathione S-transferase alpha 1)
- HNF4A (hepatocyte nuclear factor 4 alpha)
- CYP2C9 (cytochrome P450 family 2 subfamily C member 9)
- POLI (DNA polymerase iota)
- GCLM (glutamate-cysteine ligase modifier subunit)
- DDIT3 (DNA damage inducible transcript 3)
- PLIN5 (perilipin 5)
- CCND1 (cyclin D1)
- ALDH1A1 (aldehyde dehydrogenase 1 family member A1)
- ESR1 (estrogen receptor 1)
- IL1B (interleukin 1 beta)
- AR (androgen receptor)
- NLRP1 (NLR family pyrin domain containing 1)
- AKR1C1 (aldo-keto reductase family 1 member C1)
- ABHD5 (abhydrolase domain containing 5, lysophosphatidic acid acyltransferase)
- LEF1 (lymphoid enhancer binding factor 1)
- MAPK14 (mitogen-activated protein kinase 14)
- GSTP1 (glutathione S-transferase pi 1)
- GMNN (geminin DNA replication inhibitor)
- HMOX1 (heme oxygenase 1)
- PPARD (peroxisome proliferator activated receptor delta)
- ABCC2 (ATP binding cassette subfamily C member 2)
- IDH1 (isocitrate dehydrogenase (NADP(+)) 1)
- FN1 (fibronectin 1)
- CBR1 (carbonyl reductase 1)
- MAPK8 (mitogen-activated protein kinase 8)
- VDR (vitamin D receptor)

Set: ETHACRYNIC ACID CTD 00005929
